GO term: protein localization to synapse
Species: Danio rerio
Database: Gene Ontology annotations
Description: Any process in which a protein is transported to, and/or maintained at the synapse, the junction between a nerve fiber of one neuron and another neuron or muscle fiber or glial cell.
Identifier: GO:0035418
Synonyms: protein localisation to synapse
Parent terms: is a protein localization to cell junction
Child terms with annotated genes: protein localization to postsynapse (8); gephyrin clustering involved in postsynaptic density assembly (4)
Aspect: biological process
Evidence codes: IBA biological aspect of ancestor; IMP mutant phenotype

Genes annotated directly (1):
- tjp1b (tight junction protein 1b): acts upstream of or within, IMP PMID:33908867

Genes annotated directly: involved in, IBA (7):
bsnb, dlg1a, dlg1b, dlg2, dlg4b, pclob, stau2

Further genes annotated to more specific terms (12):
- nrxn1b (neurexin 1b)
- nrxn3a (neurexin 3a)
- scrib (scribble planar cell polarity protein)
- grip1 (glutamate receptor interacting protein 1)
- rab11a (RAB11a, member RAS oncogene family)
- erbin (erbb2 interacting protein)
- nrxn1a (neurexin 1a)
- neto2b (neuropilin (NRP) and tolloid (TLL)-like 2b)
- nrxn3b (neurexin 3b)
- neto2a (neuropilin (NRP) and tolloid (TLL)-like 2a)
- lrrc7 (leucine rich repeat containing 7)
- neto1l (neuropilin (NRP) and tolloid (TLL)-like 1, like)
